Disease: Lynch syndrome 1
Species: Caenorhabditis elegans
Database: Alliance of Genome Resources disease annotations
Description: A Lynch syndrome that has material basis in heterozygous mutations in the MSH2 gene on chromosome 2p21-p16.
Identifier: DOID:0070271
Synonyms: COCA 1; COCA1; Colon cancer, familial nonpolyposis, type 1; FCC1; hereditary non-polyposis colon cancer type 1; hereditary nonpolyposis colorectal cancer, type 1
Parent terms: is a Lynch syndrome
Evidence codes: IEA electronic annotation

Associated genes (1):
- msh-2 (DNA mismatch repair proteins mutS family domain-containing protein): implicated via orthology, IEA based on MSH2 (Hsa)
